Relations of Homo sapiens PLA2G7 in curated interaction databases, through Pathway Commons

PLA2G7 interacts with ESR1 (IntAct) [PMID 21182203]; PDXP (BioGRID) [PMID 33961781]; PTPRN (IntAct/BioGRID) [PMID 26186194, 28514442, 33961781]; TUBA1A (HPRD) [PMID 9384577]; TUBA3C (BioGRID) [PMID 33961781].